Organism: Homo sapiens
Source: Harmonizome dataset Pathway Commons Protein-Protein Interactions
Set type: interacting protein
Association: protein-protein associations from low-throughput or high-throughput protein-protein interaction data
Measurement: association by data aggregation

Genes (603):
GVINP1 RBMX ERBB3 RPL27 RBM42 PRKDC PLG PNO1 MPG HNRNPF PHF5A EIF2S1 SNRNP200 PPIA CSDE1 RPS26 API5 SREK1 POLR2A COL17A1 RTN4 SRPRB TDRD5 C19orf53 PTCD3
MRPS11 S100A11 LAD1 ACADVL PRRC2C SRP9 SF3A1 SFPQ CAVIN1 RPL22 RPS15A CCT5 HNRNPUL2 RPS2 TUBA4A CPSF6 ELAVL1 DDX21 ATP5PB KCNK3 SYNE1 DDX18 RPS9 OAT GTPBP10
TMED10 ILF2 PPP1R10 FLOT1 PCNA SNRPA1 TRMT112 KCTD12 SHC1 MARS1 MRPS18B RPS28 PABPC1 POLR2E SEPTIN2 ATP2A2 SLC3A2 ATP1A1 LSM6 RPL19 MTHFD1 RAB11A UQCRC1 UBC TARDBP
NOA1 IFI16 SLIRP KHSRP PIK3CA EPRS1 AIMP2 RPN1 PPIB RPS14 MRPS17 ALDOA RPS23 ANXA5 DDX3X DHX16 B2M TMEM65 MRPS34 ERP29 HNRNPA1 CYC1 RPL10A PTBP1 SSBP1
IGF2BP3 NSUN2 SNRPD3 HDLBP FSHR AIMP1 CCT2 TOX4 FXR1 CSTF3 MAP4 CTNND1 TMEM109 GSTP1 NME2P1 HSPD1 CD55 BSG DNAAF10 HADHB EEF2 HSPA8 RBM39 ZFP91 RPS3A
SF3A2 EIF3M TPM1 YTHDF3 CHCHD1 KPNB1 PKP3 TP53 ACLY PPP1CA POLD1 BCAP31 PABPN1 HBA2 RBM26 PLAT SART1 HNRNPH1 FASTKD2 VAPA RPS8 HSP90B1 PCBP2 COPS6 RPL32
RPL31 PPIL4 TMPO HNRNPK SLC1A3 MRPL48 CPSF7 ATAD3A MCM4 DDX39B SMARCC1 RANBP2 SNRPD2 GLUD2 ANXA2 EIF5A RBM19 YWHAB CALM1 EIF3L ZC3H15 PHLDA1 TFRC MCM5 RPL21
MSH2 MYL6 SNRNP70 SRP14 PLEC TRIM25 POLR2D CLIC1 RECQL ENO1 CKAP4 RPL23 DAP3 DKC1 AHCY NELFB HNRNPA3 DARS1 RBM15 SND1 RPL36A PIK3CB CDC37 RPS3 LRRC59
LSM2 HLTF HADHA HNRNPA0 LSM7 PTPN1 ITGB1 RPS27 LIG3 PRPF6 UQCRC2 MRPL40 MRPS9 SETDB1 RRP12 DLD POLR2C DDX47 QARS CTTN GANAB RAB7A CHD3 CS ACTN1
MICU1 SUB1 TFB2M PGAM1 TUFM H1-2 GEMIN5 SOX15 ATP6V1E1 RPS13 TSLIG3B HNRNPU HMGB2 CCAR1 PRMT1 RPS24 NUSAP1 STRAP PGK1 TMEM214 RPS17 DNAJB11 CALU EHHADH SRSF1
MRPS14 RFC2 POLR1A SF3B2 SLC25A3 RPS25 RPL8 EIF2S3 SFN FAM120A PHB2 RBM14 BUD31 MRPL11 NACA PRPF3 DDX23 U2AF1 MRPS18C NUDT21 POLR1C LRPPRC RBM27 HTATSF1 RFC4
H1-5 DHX9 CDC5L PRPF4 PIK3R2 TRPV6 CFL1 MRM1 PPIF PDIA4 CELF1 DDX46 G3BP1 EIF2S2 CYCS CDK16 TUBB AUH PPIG MTREX MTDH CIRBP ITGA2 PDIA3 TRIM28
MDH2 HNRNPDL EIF3K IMMT LSM3 MOGS FH DDX6 GNB2 PSPC1 DARS2 EIF3G RAB2B HSPH1 TACSTD2 NONO SSB LARS1 CSTF2 DAZAP1 XRCC5 DDX50 ATP5PO G3BP2 MED1
PRDX5 EEF1D POLR2H ALYREF SLC25A12 EIF3C COLGALT1 U2SURP HLA-A H4C6 RPP38 DDX56 PLA2G4C HSPE1 HSP90AB1 YWHAG PKM DIS3 MRPS2 MCM3 SRSF4 RPL10L SFXN1 HACD3 ARF4
SRSF11 HSPB1 HNRNPL FGFBP1 YWHAZ RAB14 HPSE BASP1 FBL HNRNPA2B1 KHDRBS1 AHSG ARF1 RPL27A RPL5 SYNCRIP SQOR TCP1 AP1M2 HSPA9 CPSF2 DDX5 PSMD2 DLC1 SPATS2L
THRAP3 DBR1 PHB1 ANXA3 POLR1G EXOSC5 ZMPSTE24 STIP1 ITGB4 CRYBG1 PUF60 ATP5F1D EEF1E1 RPLP2 EIF3D ZC3H4 LIN7C ATP2A3 SRSF5 H1-10 POLR2B DES S100A2 CDC42 BAD
SSR1 PFN1 TAGLN2 CHTF18 KRT8 KRT18 CKAP5 TFAM PRPF19 U2AF2 LSG1 POLR3C EIF4G1 SF3B5 DDX17 SF3B1 RAB2A RPS29 GRB7 KRT7 EIF3H CALR EIF3A TMX1 EPB41L1
SEPTIN9 IARS1 XRCC6 MRPS7 POLD3 MGME1 CCT4 HNRNPM ANXA7 FUBP1 USP10 DDX54 ATP5F1B EWSR1 RPL17 ZCCHC8 NARS2 PNPLA6 PTBP3 CAP1 XRN2 DHX15 SLC2A1 SGPL1 MATR3
RPL26 ATF2 MRPS35 FAF2 HSPA1B HNRNPR ERH SHMT2 DDX1 NAT10 MRPS27 YARS2 KARS1 PCBP1 AHNAK USP39 EIF3I CPSF1 FUS CCDC88C HNRNPH2 PIK3R1 MYDGF FSCN1 EIF4B
TRMT6 DNAJA1 SNRPB2 ATP5F1C RPS7 NOP14 GTF2I HEXIM1 VIM RARS1 EXOSC4 MASP1 CPT1A FMR1 FUBP3 RARS2 GLS RPS18 NAA38 RPL23A SNRPD1 NPM1 SEPTIN7 CANX EIF4H
RAE1 HSPA5 SRSF3 RPS4X SF3A3 PRDX3 SUPT6H LARP4 HNRNPH3 TIMM9 RPS12 EIF3E RTRAF CD44 EGFR GAPDH IQGAP1 RHOC RPL12 POLDIP3 SAFB2 TAF15 FIP1L1 VDAC2 APMAP
GRPEL1 GRB2 C1QBP RPL38 ZFR EMG1 BUD23 LDHA SLC25A13 HK1 RPL35 ASPH TPM4 EIF3F MRPS23 SRSF2 NOP53 PARP1 PLOD3 UBAP2 HSP90AA1 SF3B3 ERO1A SUPT5H RPL7A
SERBP1 PIK3R3 VDAC3 PES1 ZC3HAV1 ANXA1 TPI1 LDHB VDAC1 HNRNPAB AIFM1 RPL24 TRMT61A HNRNPC TIAL1 ILF3 NOP16 RSL1D1 PRPF8 MRPS31 CAPRIN1 RPS10 SRSF6 TRIM29 HNRNPD
EFTUD2 CTSB NUCLEOLIN H1-4 CSTF1 CCT3 POLR2I RPS11 SERPINH1 TRPV5 CHERP RPS6 HLA-B RBM3 DDOST HSD17B4 P4HB TPM3 RTCB TXNDC5 SF3B4 MRPS28 EIF3B MARCKS H1-3
SIN3A PRPF31 CTNNB1

Gene list: S100A10
S100 calcium binding protein A10. The protein encoded by this gene is a member of the S100 family of proteins containing 2 EF-hand calcium-binding motifs. S100 proteins are localized in the cytoplasm and/or nucleus of a wide range of cells, and involved in the regulation of a number of cellular processes such as cell cycle progression and differentiation. S100 genes include at least 13 members which are located as a cluster on chromosome 1q21. This protein may function in exocytosis and endocytosis. [provided by RefSeq, Jul 2008] (NCBI Entrez Gene Database, 6281)
Link: http://www.ncbi.nlm.nih.gov/gene/6281
